Organism: Homo sapiens
Source: Enrichr library lncHUB lncRNA Co-Expression
Set type: genes whose expression correlates most with the named gene across public RNA-seq samples
Resource: https://amp.pharm.mssm.edu/lnchub/

Genes (100):
ZC3H6, ANKRD36C, ZNF484, TAS2R19, ROS1, ANKRD36B, HOOK3, GSAP, N4BP2L2, SMAD2, SLC9C1, VPS13A, FAM184A, SPATA6L, MTUS1, PPP1R9A, CC2D2B, KPNA5, ZNF493, RGPD5, RALGAPA1, FAT4, CARF, TBCEL, TAS2R4,
RORA, ESYT3, ICA1L, GANC, ZBTB20, BRWD1, SCAI, LRP2BP, OR10AD1, UBLCP1, WDR74, BLTP1, PTAR1, MACROD2, PRDM5, EXPH5, ARMCX4, BTBD9, PBOV1, PLEKHA3, VPS13C, PTPN13, KCNQ3, MS4A2, ZNF546,
SYNE1, CENATAC, RAPGEF5, TAS2R13, GLIPR1L1, RGPD6, PURA, CDC42BPA, TRPC6, ZNF540, SREK1, CPLANE1, NR2C2, NHLRC2, CFAP54, RNPC3, IL5, WSB1, KIAA0825, TAS2R30, ZNF483, LRIG2, ZNF451, CHD9, DNAH11,
NFAT5, MON2, PHC3, KLHDC1, ZNF780B, BAZ2B, ABI2, ANKRD36, DNAH7, RBMS3, CCDC66, CHD2, ANKAR, MBD5, UBN2, SCN7A, SNX30, SNX13, PTPN4, ZDHHC21, ATM, STRIP2, POU5F2, CDKL2, ZBTB37

Gene set: SFTPD-AS1
